Organism: Homo sapiens
Source: GenCC gene-disease validity submissions

Genes (1):
- BEAN1 (brain expressed associated with NEDD4 1): limited (unknown, Ambry Genetics); strong (autosomal dominant, Labcorp Genetics (formerly Invitae)) PMID:19878914 PMID:22049201; supportive (autosomal dominant, Orphanet) PMID:17611710 PMID:19878914

Disease: spinocerebellar ataxia type 31
Identifier: MONDO:0007296
